Organism: Homo sapiens
Source: Enrichr library PFOCR Pathways 2023
Set type: genes read from a pathway figure of a published paper
Resource: https://pfocr.wikipathways.org/

Genes (18):
- CLOCK (clock circadian regulator)
- CREB1 (cAMP responsive element binding protein 1)
- CRY1 (cryptochrome circadian regulator 1)
- FOXO1 (forkhead box O1)
- FXR1 (FMR1 autosomal homolog 1)
- MST1 (macrophage stimulating 1)
- PER2 (period circadian regulator 2)
- PGC (progastricsin)
- PINK1 (PTEN induced kinase 1)
- PPARA (peroxisome proliferator activated receptor alpha)
- SIRT1 (sirtuin 1)
- SIRT3 (sirtuin 3)
- SIRT4 (sirtuin 4)
- SIRT5 (sirtuin 5)
- STK11 (serine/threonine kinase 11)
- TFEB (transcription factor EB)
- TP53 (tumor protein p53)
- ULK1 (unc-51 like autophagy activating kinase 1)

Gene list: PMC6423516 F3
Study: PMC6423516
